# female reproductive system

Organism: Homo sapiens
Source: Harmonizome dataset TISSUES Curated Tissue Protein Expression Evidence Scores
Set type: tissue
Association: protein-tissue associations by integrating evidence from manual literature curation
Measurement: association by literature curation

The internal and external reproductive organs in the female. (BRENDA Tissue and Enzyme Source Ontology, BTO_0000083)

Genes (2167):
A1BG, A2M, A2ML1, A4GALT, AAAS, AACS, AADACL2, AADACL3, AAGAB, AAK1, AAMDC, AAMP, AANAT, AARS1, AASDH, AASDHPPT, AATF, ABCA12, ABCA2, ABCA5, ABCA7, ABCA8, ABCB1, ABCB5, ABCB7,
ABCB8, ABCB9, ABCC1, ABCC10, ABCC11, ABCC12, ABCC13, ABCC2, ABCC3, ABCC4, ABCC5, ABCD1, ABCE1, ABCF1, ABCF2, ABCF3, ABCG2, ABHD1, ABHD10, ABHD11, ABHD12, ABHD13, ABHD14B, ABHD15, ABHD16A,
ABHD17A, ABHD17AP1, ABHD17B, ABHD17C, ABHD2, ABHD4, ABI1, ABI2, ABI3, ABI3BP, ABL1, ABL2, ABLIM1, ABLIM3, ABR, ABT1, ABTB2, ACAA1, ACAA2, ACACA, ACACB, ACAD10, ACAD11, ACAD8, ACAD9,
ACADSB, ACADVL, ACAP2, ACAP3, ACBD3, ACBD4, ACBD5, ACBD6, ACD, ACE, ACE2, ACER2, ACER3, ACIN1, ACKR3, ACLY, ACO1, ACO2, ACOT1, ACOT13, ACOT2, ACOT4, ACOT7, ACOT9, ACOX1,
ACOX3, ACOXL, ACP1, ACP2, ACP3, ACP4, ACP5, ACP6, ACR, ACRV1, ACSBG1, ACSBG2, ACSL1, ACSL3, ACSL4, ACSL5, ACSL6, ACSS1, ACSS2, ACSS3, ACT, ACTA2, ACTB, ACTBL2, ACTG1,
ACTG2, ACTL6A, ACTL7A, ACTL7B, ACTL8, ACTL9, ACTN1, ACTN4, ACTR10, ACTR1A, ACTR1B, ACTR5, ACTR6, ACTR8, ACTRT1, ACTRT2, ACVR1, ACVR1B, ACVR2A, ACVRL1, ACYP1, ACYP2, ADA, ADAD1, ADAD2,
ADAM10, ADAM11, ADAM12, ADAM15, ADAM17, ADAM18, ADAM2, ADAM20, ADAM21, ADAM29, ADAM30, ADAM32, ADAM33, ADAM5, ADAM7, ADAM9, ADAMTS13, ADAMTS18, ADAMTS6, ADAMTS7, ADAMTSL4, ADAMTSL5, ADAR, ADARB1, ADAT1,
ADCK1, ADCK5, ADCY10, ADCY4, ADCY5, ADCY6, ADCY8, ADCY9, ADCYAP1, ADCYAP1R1, ADD1, ADD2, ADD3, ADGB, ADGRA2, ADGRB3, ADGRE1, ADGRE5, ADGRF2P, ADGRF4, ADGRF5, ADGRG1, ADGRG2, ADGRG6, ADH1B,
ADHFE1, ADI1, ADIPOR2, ADK, ADM5, ADNP, ADNP2, ADO, ADORA3, ADPGK, ADPRHL1, ADPRM, ADRA1D, ADRA2A, ADRB1, ADRB3, ADRM1, ADSS1, AEBP2, AFAP1, AFAP1L1, AFAP1L2, AFF1, AFF2, AFF3,
AFF4, AFTPH, AGA, AGAP1, AGAP3, AGBL2, AGBL3, AGBL5, AGFG1, AGFG2, AGGF1, AGK, AGMAT, AGO1, AGPAT3, AGPAT5, AGPS, AGR2, AGTPBP1, AGTR1, AGTR2, AGXT2, AHCTF1, AHCY, AHCYL1,
AHCYL2, AHDC1, AHI1, AHNAK, AHNAK2, AHR, AHRR, AHSA1, AHSG, AHSP, AIDA, AIF1L, AIFM1, AIMP1, AIMP2, AJUBA, AK2, AK3, AK6, AK7, AK8, AK9, AKAP1, AKAP10, AKAP11,
AKAP12, AKAP13, AKAP14, AKAP17A, AKAP19, AKAP3, AKAP4, AKAP6, AKAP8, AKAP8L, AKIRIN1, AKIRIN2, AKNAD1, AKR1A1, AKR1B1, AKR1B15, AKR1C1, AKR1C8, AKR1D1, AKR1E2, AKR7A2, AKR7L, AKT1, AKT1S1, AKT2,
AKT3, AKTIP, ALAD, ALAS2, ALCAM, ALDH16A1, ALDH18A1, ALDH1A2, ALDH1A3, ALDH1B1, ALDH1L2, ALDH3A1, ALDH3A2, ALDH3B2, ALDH4A1, ALDH5A1, ALDH7A1, ALDH9A1, ALDOA, ALDOC, ALG1, ALG13, ALG2, ALG3, ALG5,
ALG6, ALG9, ALKBH2, ALKBH4, ALKBH5, ALKBH6, ALKBH7, ALKBH8, ALMS1, ALPG, ALPI, ALPK1, ALPK2, ALPL, ALPP, ALS2, ALS2CL, ALYREF, AMBRA1, AMD1, AMER1, AMFR, AMHR2, AMIGO1, AMIGO2,
AMMECR1, AMOT, AMOTL1, AMOTL2, AMPD2, AMPD3, AMPH, AMZ2, ANAPC1, ANAPC11, ANAPC15, ANAPC2, ANAPC4, ANAPC5, ANAPC7, ANGPT2, ANGPT4, ANGPTL1, ANGPTL2, ANGPTL4, ANK1, ANK3, ANKAR, ANKEF1, ANKFY1,
ANKH, ANKHD1, ANKIB1, ANKLE2, ANKMY1, ANKRD11, ANKRD12, ANKRD13A, ANKRD13B, ANKRD13C, ANKRD13D, ANKRD17, ANKRD20A1, ANKRD20A3P, ANKRD26, ANKRD27, ANKRD28, ANKRD33, ANKRD34A, ANKRD37, ANKRD46, ANKRD49, ANKRD54, ANKRD6, ANKRD7,
ANKS1A, ANKS6, ANKZF1, ANLN, ANO1, ANO10, ANO6, ANP32A, ANP32B, ANP32D, ANP32E, ANTXR1, ANTXR2, ANXA1, ANXA11, ANXA2, ANXA3, ANXA4, ANXA5, ANXA6, ANXA8, ANXA8L1, AOAH, AOC3, AOPEP,
AP1AR, AP1G1, AP1M1, AP1M2, AP1S1, AP1S2, AP2A1, AP2A2, AP2B1, AP2M1, AP2S1, AP3B1, AP3D1, AP3M2, AP3S1, AP4E1, AP4S1, AP5M1, AP5S1, APAF1, APBA2, APBA3, APBB1, APBB1IP, APBB2,
APC, APCDD1L, APEH, APEX1, APEX2, APH1A, APH1B, API5, APLF, APLP1, APLP2, APMAP, APOA1, APOBEC3B, APOBEC3D, APOBEC3F, APOBEC3G, APOBEC4, APOBR, APOH, APOL1, APOL2, APOL3, APOL4, APOL5,
APOL6, APOLD1, APOM, APPBP2, APPL1, APPL2, APRG1, APRT, APTX, AQP1, AQP11, AQP5, AQP8, AQR, ARAF, ARAP1, ARAP3, ARCN1, AREL1, ARF1, ARF3, ARF4, ARF5, ARF6, ARFGAP1,
ARFGAP2, ARFGAP3, ARFGEF1, ARFGEF2, ARFGEF3, ARFIP1, ARFIP2, ARFRP1, ARG2, ARGLU1, ARHGAP1, ARHGAP11A, ARHGAP11B, ARHGAP12, ARHGAP17, ARHGAP19, ARHGAP20, ARHGAP21, ARHGAP22, ARHGAP23, ARHGAP25, ARHGAP26, ARHGAP29, ARHGAP30, ARHGAP33,
ARHGAP35, ARHGAP36, ARHGAP39, ARHGAP4, ARHGAP42, ARHGAP44, ARHGAP5, ARHGAP8, ARHGDIA, ARHGEF1, ARHGEF10, ARHGEF10L, ARHGEF11, ARHGEF12, ARHGEF15, ARHGEF16, ARHGEF17, ARHGEF18, ARHGEF2, ARHGEF26, ARHGEF28, ARHGEF3, ARHGEF39, ARHGEF40, ARHGEF5,
ARHGEF6, ARHGEF7, ARHGEF9, ARID1A, ARID1B, ARID2, ARID3A, ARID3B, ARID4A, ARID4B, ARID5B, ARIH2OS, ARL1, ARL13A, ARL14EP, ARL15, ARL17A, ARL17B, ARL2, ARL2BP, ARL3, ARL4A, ARL4C, ARL4D, ARL5A,
ARL6, ARL6IP1, ARL6IP4, ARL6IP5, ARL6IP6, ARL8A, ARL8B, ARMC1, ARMC10, ARMC12, ARMC3, ARMC6, ARMC7, ARMC9, ARMCX1, ARMCX2, ARMCX3, ARMCX4, ARMCX6, ARMH4, ARNT, ARNT2, ARPC1A, ARPC4, ARPC5L,
ARPP19, ARPP21, ARRB1, ARRB2, ARRDC3, ARRDC4, ARSA, ARSB, ARSD, ARSK, ART3, ART5, ARV1, ARVCF, ASAH1, ASAP1, ASAP2, ASAP3, ASB1, ASB13, ASB14, ASB17, ASB2, ASB3, ASB5,
ASB7, ASB8, ASB9, ASCC1, ASCC2, ASCC3, ASF1A, ASF1B, ASH1L, ASH2L, ASIC1, ASIC3, ASL, ASMTL, ASNS, ASNSD1, ASPG, ASPH, ASPHD1, ASPM, ASPSCR1, ASRGL1, ASS1, ASTE1, ASTN2,
ASXL1, ASXL2, ASXL3, ASZ1, ATAD1, ATAD2, ATAD2B, ATAD3A, ATAD3B, ATAD5, ATE1, ATF1, ATF2, ATF4, ATF5, ATF6, ATF7, ATF7IP, ATF7IP2, ATG10, ATG101, ATG12, ATG13, ATG14, ATG16L1,
ATG2A, ATG2B, ATG4A, ATG4B, ATG4C, ATG4D, ATG5, ATG7, ATG9A, ATG9B, ATIC, ATL1, ATL2, ATL3, ATM, ATMIN, ATN1, ATOH8, ATOX1, ATP10A, ATP11B, ATP11C, ATP13A1, ATP13A3, ATP1A1,
ATP1A2, ATP1A4, ATP1B3, ATP2A2, ATP2A3, ATP2B1, ATP2B2, ATP2C1, ATP2C2, ATP4A, ATP5F1A, ATP5F1B, ATP5F1C, ATP5IF1, ATP5MF, ATP5MG, ATP5MJ, ATP5PD, ATP5PO, ATP6AP1, ATP6AP2, ATP6V0A1, ATP6V0A2, ATP6V0A4, ATP6V0E1,
ATP6V0E2, ATP6V1D, ATP6V1E2, ATP6V1G1, ATP6V1H, ATP7A, ATP8A2, ATP8B1, ATP8B2, ATP8B3, ATP9B, ATPAF1, ATPAF2, ATR, ATRAID, ATRIP, ATRX, ATXN1, ATXN10, ATXN1L, ATXN2, ATXN2L, ATXN3, ATXN7, ATXN7L3,
AUH, AUNIP, AUP1, AURKA, AURKB, AURKC, AVEN, AVIL, AVL9, AVPI1, AVPR2, AXIN1, AXL, AZGP1, AZI2, B2M, B3GALNT2, B3GALT1, B3GAT3, B3GLCT, B3GNT1, B3GNT3, B4GALNT2, B4GALNT3, B4GALT1,
B4GALT2, B4GALT3, B4GALT5, B4GALT7, BABAM1, BABAM2, BACC1, BACE2, BACH1, BAD, BAG1, BAG2, BAG3, BAG6, BAGE2, BAGE3, BAHD1, BAIAP2, BAIAP2L1, BANF1, BANF2, BANP, BAP1, BARD1, BARHL1,
BARX1, BASP1, BATF2, BAX, BAZ1A, BAZ1B, BAZ2A, BAZ2B, BBC3, BBOF1, BBS1, BBS2, BBS4, BBS5, BBS9, BBX, BCAM, BCAR1, BCAR3, BCAS2, BCAS3, BCAT1, BCAT2, BCCIP, BCDIN3D,
BCKDHA, BCKDHB, BCKDK, BCL2, BCL2A1, BCL2L10, BCL2L11, BCL2L12, BCL2L13, BCL2L2, BCL6B, BCL7A, BCL7B, BCL7C, BCL9, BCL9L, BCLAF1, BCLAF3, BCO2, BCOR, BCORL1, BCR, BDH1, BDH2, BDP1,
BEAN1, BECN1, BEGAIN, BEND7, BET1, BET1L, BEX2, BFSP1, BICC1, BICD2, BICDL1, BIN1, BIN2, BIN3, BIRC2, BIRC5, BIRC6, BIRC8, BLID, BLM, BLOC1S2, BLOC1S3, BLOC1S4, BLOC1S6, BLVRA,
BLZF1, BMAL2, BMF, BMP1, BMP2K, BMP4, BMP7, BMP8B, BMPER, BMPR1A, BMPR1B, BMPR2, BMS1, BNC2, BNIP2, BNIP3, BNIP3L, BNIPL, BOD1, BOD1L1, BOLL, BOP1, BORA, BPHL, BPIFA3,
BPIFB1, BPIFB2, BPTF, BRAF, BRAP, BRAT1, BRCA1, BRCC3, BRD1, BRD2, BRD3, BRD4, BRD7, BRD8, BRD9, BRDT, BRF1, BRF2, BRI3, BRIP1, BRIX1, BRME1, BRMS1, BRMS1L, BROX,
BRPF1, BRPF3, BRS3, BRSK1, BRWD1, BRWD3, BSG, BSPRY, BST2, BTBD1, BTBD2, BTBD6, BTBD7, BTBD9, BTC, BTD, BTG3, BTG4, BTK, BTN1A1, BTN2A1, BTN3A2, BTN3A3, BTRC, BUB1,
BUB1B, BUB3, BUD13, BYSL, BZW1, BZW2, C10orf90, C11orf68, C14orf119, C14orf180, C14orf93, C16orf46, C16orf78, C18orf32, C18orf54, C19orf12, C19orf18, C19orf33, C19orf47, C1D, C1GALT1C1, C1orf115, C1orf159, C1orf198, C1orf35,
C1orf52, C1orf56, C1orf87, C1QBP, C1QL1, C1QL3, C1QL4, C1QTNF5, C1QTNF6, C1QTNF7, C1QTNF9, C1QTNF9B, C20orf141, C2CD2, C2CD2L, C2CD3, C2CD5, C2orf15, C2orf66, C2orf69, C3orf18, C3orf38, C4A, C4B, C5AR2,
C6, C6orf120, C6orf62, C6orf89, C8orf44, C9orf57, C9orf72, C9orf78, CA11, CA14, CA2, CA4, CA5A, CA5BP1, CA9, CAAP1, CAB39, CAB39L, CABIN1, CABLES1, CABLES2, CABS1, CABYR, CACFD1, CACHD1,
CACNA1H, CACNB3, CACTIN, CACUL1, CACYBP, CAD, CADPS2, CALCA, CALCOCO1, CALCOCO2, CALCR, CALCRL, CALD1, CALHM3, CALM1, CALM2, CALM3, CALML4, CALR, CALR3, CALU, CAMK1D, CAMK2B, CAMK2D, CAMK2G,
CAMKK1, CAMKK2, CAMKV, CAMP, CAMSAP1, CAMSAP2, CAMSAP3, CAMTA2, CAND1, CAND2, CANT1, CANX, CAP1, CAPG, CAPN1, CAPN10, CAPN11, CAPN14, CAPN15, CAPN2, CAPN3, CAPN6, CAPNS1, CAPRIN1, CAPRIN2,
CAPS2, CAPSL, CAPZA1, CAPZA2, CAPZA3, CAPZB, CARD14, CARD17P, CARD19, CARD8, CARF, CARHSP1, CARS1, CARS2, CASC3, CASKIN2, CASP4, CASP5, CASP8AP2, CASP9, CASQ2, CASS4, CAST, CASZ1, CAT,
CATSPER1, CATSPER2, CATSPERB, CATSPERD, CATSPERE, CATSPERG, CAV1, CAV2, CBARP, CBFA2T2, CBFB, CBL, CBLB, CBLL1, CBR1, CBR3, CBR4, CBX1, CBX2, CBX3, CBX4, CBX5, CBX6, CBX8, CC2D1A,
CC2D1B, CC2D2A, CCAR1, CCAR2, CCDC107, CCDC110, CCDC125, CCDC126, CCDC134, CCDC136, CCDC137, CCDC14, CCDC167, CCDC180, CCDC181, CCDC184, CCDC25, CCDC39, CCDC40, CCDC47, CCDC50, CCDC51, CCDC59, CCDC6, CCDC61,
CCDC62, CCDC66, CCDC70, CCDC8, CCDC80, CCDC86, CCDC87, CCDC88A, CCDC88C, CCDC9, CCDC90B, CCDC91, CCDC92, CCDC9B, CCIN, CCKBR, CCL11, CCN1, CCN2, CCNA1, CCNA2, CCNB1, CCNB1IP1, CCNB2, CCNB3,
CCND1, CCND2, CCND3, CCNDBP1, CCNE1, CCNE2, CCNG1, CCNH, CCNI, CCNI2, CCNK, CCNL1, CCNL2, CCNO, CCNP, CCNT1, CCNT2, CCNY, CCNYL1, CCP110, CCPG1, CCR7, CCRL2, CCSAP, CCSER2,
CCT2, CCT5, CCT6B, CCT8, CCZ1, CCZ1B, CD109, CD151, CD200R1, CD209, CD24, CD27, CD274, CD276, CD2AP, CD2BP2, CD300A, CD300LF, CD300LG, CD302, CD320, CD33, CD34, CD36, CD40,
CD44, CD46, CD47, CD55, CD58, CD59, CD63, CD68, CD69, CD83, CD84, CD9, CD99, CD99L2, CDADC1, CDAN1, CDC123, CDC14A, CDC14B, CDC14C, CDC16, CDC20, CDC23, CDC25B, CDC25C,
CDC26, CDC27, CDC34, CDC37, CDC37L1, CDC40, CDC42, CDC42BPA, CDC42BPB, CDC42EP1, CDC42EP2, CDC42EP3, CDC42EP4, CDC45, CDC5L, CDC6, CDC7, CDC73, CDCA2, CDCA3, CDCA5, CDCA7, CDCA7L, CDCA8, CDCP1,
CDH1, CDH10, CDH12, CDH13, CDH2, CDH24, CDH3, CDH5, CDHR1, CDIP1, CDIPT, CDK1, CDK10, CDK11A, CDK12, CDK13, CDK14, CDK15, CDK16, CDK17, CDK18, CDK19, CDK2, CDK20, CDK2AP1,
CDK5, CDK5R1, CDK5RAP1, CDK5RAP2, CDK5RAP3, CDK7, CDK8, CDK9, CDKAL1, CDKL3, CDKL5, CDKN1A, CDKN1B, CDKN1C, CDKN2AIP, CDKN2C, CDNF, CDON, CDR2, CDS1, CDS2, CDT1, CDV3, CDY1, CDY1B,
CDY2A, CDYL, CEACAM19, CEACAM21, CEBPB, CEBPD, CEBPG, CEBPZ, CEL, CELF1, CELF2-AS1, CELSR1, CELSR2, CELSR3, CEND1, CENPA, CENPB, CENPC, CENPE, CENPF, CENPH, CENPI, CENPL, CENPM, CENPN,
CENPO, CENPQ, CENPT, CENPU, CENPV, CEP104, CEP112, CEP120, CEP128, CEP131, CEP135, CEP152, CEP162, CEP164, CEP170, CEP170B, CEP170P1, CEP19, CEP192, CEP250, CEP290, CEP295, CEP350, CEP41, CEP44,
CEP55, CEP57, CEP63, CEP68, CEP70, CEP72, CEP76, CEP85, CEP85L, CEP95, CEP97, CEPT1, CERCAM, CERS2, CERS3, CERT1, CES1, CES2, CES4A, CETN1, CETN2, CETN3, CFAP263, CFAP298, CFAP410,
CFAP45, CFAP52, CFAP58, CFAP65, CFAP68, CFAP70, CFD, CFDP1, CFH, CFL1, CFL2, CFLAR, CFTR, CGA, CGB3, CGB5, CGB7, CGB8, CGGBP1, CGN, CGNL1, CGREF1, CH25H, CHAD, CHAF1A,
CHAF1B, CHAMP1, CHAT, CHCHD1, CHCHD3, CHCHD4, CHCHD6, CHCHD7, CHD1, CHD1L, CHD2, CHD3, CHD4, CHD5, CHD6, CHD7, CHD8, CHD9, CHDH, CHEK1, CHEK2, CHERP, CHFR, CHIC1, CHID1,
CHKA, CHLSN, CHML, CHMP1A, CHMP2B, CHMP3, CHMP4A, CHMP4B, CHMP5, CHMP6, CHMP7, CHORDC1, CHPF, CHPT1, CHRAC1, CHRDL1, CHRDL2, CHRFAM7A, CHRM3, CHRNA7, CHST1, CHST14, CHST15, CHST2, CHST3,
CHST4, CHST9, CHSY3, CHTF18, CHTF8, CHTOP, CHUK, CHURC1, CIAPIN1, CIART, CIB1, CIB4, CIC, CILP, CINP, CIPC, CIRBP, CIRSR, CISD2, CISH, CIT, CITED1, CIZ1, CKAP2, CKAP2L,
CKAP4, CKAP5, CKB, CKLF, CLASP1, CLASP2, CLASRP, CLC, CLCC1, CLCN2, CLCN3, CLCN7, CLCNKB, CLDN12, CLDN14, CLDN2, CLDN6, CLDN7, CLDND1, CLDND2, CLEC10A, CLEC12A, CLEC1A, CLEC1B, CLEC2D,
CLEC3A, CLEC3B, CLEC4M, CLEC7A, CLGN, CLIC1, CLIC4, CLIC5, CLINT1, CLIP1, CLIP3, CLK1, CLK2, CLK3, CLK4, CLMN, CLN3, CLN5, CLN6, CLN8, CLNS1A, CLOCK, CLP1, CLPB, CLPP,
CLPTM1, CLPTM1L, CLPX, CLSPN, CLSTN2, CLTA, CLTC, CLTCL1, CLU, CLUH, CMA1, CMAS, CMBL, CMC2, CMIP, CMKLR1, CMPK2, CMSS1, CMTM1, CMTM2, CMTM3, CMTM6, CMTM7, CMTR1, CMTR2,
CMYA5, CNBP, CNDP2, CNEP1R1, CNIH1, CNIH4, CNKSR1, CNKSR2, CNN1, CNN2, CNN3, CNNM1, CNNM2, CNNM3, CNNM4, CNOT1, CNOT10, CNOT11, CNOT2, CNOT3, CNOT4, CNOT6L, CNOT7, CNOT8, CNPPD1,
CNPY3, CNPY4, CNST, CNTN2, CNTN3, CNTN4, CNTNAP3B, CNTROB, COA1, COA3, COA4, COA6, COA7, COA8, COASY, COBL, COBLL1, COG1, COG2, COG3, COG4, COG5, COG7, COG8, COIL,
COL13A1, COL14A1, COL15A1, COL16A1, COL18A1, COL1A2, COL23A1, COL28A1, COL3A1, COL4A1, COL4A2, COL4A3, COL4A5, COL5A1, COL5A2, COL5A3, COL6A1, COL6A2, COL6A3, COL6A5, COL7A1, COL9A1, COLEC10, COLEC11, COLEC12,
COLGALT1, COMMD1, COMMD4, COMMD5, COMP, COMT, COPA, COPB1, COPB2, COPE, COPG1, COPRS, COPS3, COPS4, COPS5, COPS6, COPS7A, COPS7B, COPS8, COPZ1, COQ10A, COQ10B, COQ7, COQ8A, COQ8B,
COQ9, CORO1B, CORO2A, CORO6, CORO7, COTL1, COX15, COX16, COX18, COX20, COX4I1, COX4I2, COX6A1, COX6B2, COX7A1, COX7A2L, COX7B, COX7C, COXFA4L3, CPA5, CPAMD8, CPD, CPE, CPEB1, CPEB3,
CPEB4, CPLANE1, CPM, CPNE2, CPNE3, CPNE5, CPNE8, CPO, CPOX, CPPED1, CPQ, CPS1, CPSF1, CPSF2, CPSF3, CPSF4, CPSF6, CPSF7, CPT2, CPVL, CPXCR1, CPXM1, CPXM2, CPZ, CRABP2,
CRACR2B, CRAMP1, CRAT, CRB3, CRCP, CREB1, CREB3, CREB3L2, CREB3L4, CREB5, CREBBP, CREBRF, CREBZF, CREG1, CREM, CRH, CRIM1, CRIP1, CRIP2, CRISP2, CRISP3, CRISPLD1, CRISPLD2, CRK, CRKL,
CRNKL1, CRTAP, CRTC1, CRTC2, CRTC3, CRY1, CRY2, CRYBA2, CRYBG1, CRYBG3, CRYGB, CRYGD, CRYM, CRYZ, CRYZL1, CSAG2, CSAG3, CSDE1, CSE1L, CSF1, CSF1R, CSF2RA, CSF3R, CSGALNACT1, CSH1,
CSH2, CSHL1, CSK, CSMD2, CSMD3, CSN1S1, CSN2, CSN3, CSNK1A1, CSNK1A1L, CSNK1D, CSNK1E, CSNK1G2, CSNK1G3, CSNK2A1, CSNK2A2, CSNK2B, CSPP1, CSRP1, CSRP2, CSRP3, CST3, CST8, CST9L, CSTB,
CSTF1, CSTF2, CSTF2T, CSTF3, CSTL1, CT83, CTAG2, CTAGE1, CTAGE4, CTAGE8, CTBP1, CTBP2, CTBS, CTC1, CTCF, CTCFL, CTDNEP1, CTDP1, CTDSP1, CTDSPL2, CTIF, CTNNA1, CTNNA2, CTNNAL1, CTNNB1,
CTNNBL1, CTNND1, CTNS, CTPS1, CTPS2, CTR9, CTSA, CTSB, CTSF, CTSO, CTSS, CTSZ, CTTN, CTTNBP2, CTTNBP2NL, CTU1, CTU2, CUEDC2, CUL1, CUL2, CUL3, CUL4A, CUL4B, CUL5, CUL7,
CUL9, CUTA, CUX1, CUX2, CWC15, CWC22, CWC27, CWF19L1, CWF19L2, CXADR, CXCL1, CXCL12, CXCL16, CXCL9, CXCR1, CXCR2, CXCR3, CXCR4, CXorf66, CXXC1, CXXC5, CYB561, CYB561A3, CYB5A, CYB5B,
CYB5D1, CYB5R1, CYB5R2, CYB5R3, CYB5R4, CYBRD1, CYFIP1, CYLC1, CYLC2, CYLD, CYP11A1, CYP19A1, CYP1A1, CYP27A1, CYP27C1, CYP2A6, CYP2C8, CYP2C9, CYP2U1, CYP39A1, CYP4B1, CYP4F12, CYP4V2, CYP4Z1, CYP7A1,
CYREN, CYS1, CYSLTR1, CYSLTR2, CYSRT1, CYTH1, CYTH2, CYTH3, CYTIP, CYYR1, D2HGDH, DAAM1, DAB2, DAB2IP, DACH1, DACT1, DACT2, DAG1, DAGLB, DALRD3, DAOA, DAP, DAP3, DAPK1, DAPK2,
DAPK3, DAPP1, DARS2, DAW1, DAXX, DAZ1, DAZ2, DAZ3, DAZ4, DAZAP1, DAZAP2, DAZL, DBF4, DBI, DBN1, DBNDD2, DBNL, DBP, DBR1, DCAF10, DCAF11, DCAF12, DCAF13, DCAF15, DCAF16,
DCAF17, DCAF4, DCAF5, DCAF6, DCAF7, DCAF8, DCBLD1, DCBLD2, DCD, DCDC1, DCK, DCLRE1A, DCLRE1B, DCLRE1C, DCP1A, DCP1B, DCP2, DCPS, DCST1, DCST2, DCT, DCTD, DCTN1, DCTN2, DCTN4,
DCTN5, DCTPP1, DCUN1D3, DCUN1D4, DCX, DCXR, DDAH1, DDAH2, DDB1, DDB2, DDC, DDHD1, DDHD2, DDI1, DDI2, DDIAS, DDIT4, DDO, DDOST, DDR1, DDR2, DDRGK1, DDT, DDTL, DDX1,
DDX10, DDX11, DDX11L8, DDX17, DDX18, DDX19A, DDX19B, DDX20, DDX21, DDX23, DDX24, DDX25, DDX27, DDX28, DDX31, DDX39A, DDX39B, DDX3X, DDX3Y, DDX4, DDX41, DDX42, DDX43, DDX46, DDX47,
DDX49, DDX5, DDX50, DDX51, DDX52, DDX53, DDX54, DDX55, DDX56, DDX59, DDX60, DDX60L, DEAF1, DECR2, DEDD, DEDD2, DEFB1, DEFB106A, DEFB106B, DEFB107A, DEFB107B, DEFB108B, DEFB118, DEFB119, DEFB124,
DEFB125, DEFB126, DEFB127, DEFB128, DEFB129, DEFB132, DEFB4A, DEGS1, DEK, DENND1A, DENND1B, DENND2C, DENND2D, DENND3, DENND4A, DENND4C, DENND5A, DENND5B, DENND6A, DENND6B, DENR, DEPDC1, DEPDC1B, DEPDC5, DEPDC7,
DEPP1, DEPTOR, DERL1, DERL3, DESI1, DET1, DEUP1, DGLUCY, DIPK2A, DIPK2B, DMAC2, DMAC2L, DNAAF19, DUSP15, EMSY, EPOP, ERG28, FAAP100, FAAP24, FAM174C, FAM194C, FAM241B, FIMP1, FLACC1, FMC1,
FNDC11, FSAF1, GCNA, GET3, GOLM2, GPAT3, GPAT4, GRK2, HDHD5, HIKESHI, IFT38, INTS11, INTS13, JHY, KASH5, KAT14, KNL1, KYAT3, LINC02903, LTAP1, MACIR, MCUB, MIA2, MISO1, MTNAP1,
MTRES1, MTRFR, NAXD, NCBP3, ODAD1, ODAD2, ODAPH, ODR4, PAXX, POLR1G, POPDC1, PRMT2IP, RIGI, RLIG1, RMP64, RTL10, RUSF1, S1PR3, SGF29, SLF1, SOFU1, SPACA9, SPACDR, SPATA31H1, SPEM2,
SPMIP6, SPOUT1, SPRING1, TEKTL1, TERB1, TLE5, TMEM266, TRMO, TSLIG2, UQCC4, UTP4, VPS35L, VPS50, VSIR, WASHC3, ZNG1C, ZNG1E
